GO term: integrin binding involved in cell-matrix adhesion
Species: Mus musculus
Database: Gene Ontology annotations
Description: Any integrin binding that occurs as part of the process of cell-matrix adhesion.
Identifier: GO:0098640
Parent terms: is a integrin binding; is a cell-matrix adhesion mediator activity
Aspect: molecular function
Evidence codes: IBA biological aspect of ancestor; IDA direct assay; IEA electronic annotation; ISO sequence orthology

Genes annotated directly (5):
- Svep1 (sushi, von Willebrand factor type A, EGF and pentraxin domain containing 1): enables, IDA PMID:22654117
- Itga9 (integrin alpha 9): enables, IDA PMID:22654117
- Madcam1 (mucosal vascular addressin cell adhesion molecule 1): enables, IEA; IBA; ISO
- Itgb1 (integrin beta 1 (fibronectin receptor beta)): enables, IDA PMID:22654117
- Emilin1 (elastin microfibril interfacer 1): enables, IEA; ISO

Complexes and other annotated entities (2):
- Tenascin-C complex: enables, IDA PMID:14709716
- EMILIN-1 complex: enables, IDA PMID:21949412
